# benign recurrent intrahepatic cholestasis 1

Organism: Xenopus laevis
Source: Alliance of Genome Resources disease annotations
Evidence codes: IEA electronic annotation

A benign recurrent intrahepatic cholestasis characterized by typically autosomal recessive inheritance that has material basis in mutation in the ATP8B1 gene on chromosome 18q.

Associated genes (2):
- atp8b1.L (ATPase phospholipid transporting 8B1 L homeolog): implicated via orthology, IEA based on ATP8B1 (Hsa)
- atp8b1.S (ATPase phospholipid transporting 8B1 S homeolog): implicated via orthology, IEA based on ATP8B1 (Hsa)

Identifier: DOID:0070231
Synonyms: BENIGN RECURRENT INTRAHEPATIC CHOLESTASIS TYPE 1; BRIC1; BRIC type 1; Summerskill syndrome
Parent terms: is a autosomal recessive disease; is a benign recurrent intrahepatic cholestasis
